Organism: Homo sapiens
Source: Human Phenotype Ontology gene annotations

Genes with this phenotype in their diseases (17):
- ALK (ALK receptor tyrosine kinase): Ganglioneuroma (ORPHA:251992, frequent)
- APC (APC regulator of Wnt signaling pathway): Attenuated familial adenomatous polyposis (ORPHA:220460, very frequent); desmoid tumor (OMIM:135290, 3/8); Familial adenomatous polyposis (ORPHA:733, very frequent)
- AXIN2 (axin 2): AXIN2-related polyposis (ORPHA:401911, frequent)
- BMPR1A (bone morphogenetic protein receptor type 1A): Hereditary mixed polyposis syndrome (ORPHA:157794, frequent)
- CDKN2A (cyclin dependent kinase inhibitor 2A): Li-Fraumeni syndrome (ORPHA:524, occasional)
- CHEK2 (checkpoint kinase 2): Li-Fraumeni syndrome (ORPHA:524, occasional)
- DICER1 (dicer 1, ribonuclease III): Familial multinodular goiter (ORPHA:276399, frequent)
- GREM1 (gremlin 1, DAN family BMP antagonist): Hereditary mixed polyposis syndrome (ORPHA:157794, frequent)
- KEAP1 (kelch like ECH associated protein 1): Familial multinodular goiter (ORPHA:276399, frequent)
- MDM2 (MDM2 proto-oncogene): Li-Fraumeni syndrome (ORPHA:524, occasional)
- MSH3 (mutS homolog 3): MSH3-related polyposis (ORPHA:480536, very frequent)
- MUTYH (mutY DNA glycosylase): MUTYH-related polyposis (ORPHA:247798, very frequent)
- POLD1 (DNA polymerase delta 1, catalytic subunit): POLD1-related polyposis and colorectal cancer syndrome (OMIM:612591); Polymerase proofreading-related polyposis (ORPHA:447877, frequent)
- POLE (DNA polymerase epsilon, catalytic subunit): colorectal cancer, susceptibility to, 12 (OMIM:615083); Polymerase proofreading-related polyposis (ORPHA:447877, frequent)
- PTEN (phosphatase and tensin homolog): Cowden syndrome (ORPHA:201, very frequent)
- RNF43 (ring finger protein 43): Serrated polyposis syndrome (ORPHA:157798, very frequent)
- TP53 (tumor protein p53): Li-Fraumeni syndrome (ORPHA:524, occasional)

Phenotype: Colorectal polyposis
Multiple abnormal growths that arise from the lining of the large intestine (colon or rectum) and protrude into the intestinal lumen.
Identifier: HP:0200063
Synonyms: Colorectal polyps
Parent terms: is a Large intestinal polyposis; is a Neoplasm of the rectum
